Organism: Pseudomonas aeruginosa PAO1
Source: Gene Ontology annotations
Aspect: biological process
Evidence codes: IBA biological aspect of ancestor; IEA electronic annotation

Genes annotated directly (2):
- tsf: involved in, IEA; IBA
- tufA: involved in, IEA; IBA

Genes annotated directly: involved in, IEA (4):
- efp
- fusA1
- fusA2
- lepA

Further genes annotated to more specific terms (6):
PA0868, PA3990, PA4672, selA, selB, smpB

GO term: translational elongation
The successive addition of amino acid residues to a nascent polypeptide chain during protein biosynthesis.
Identifier: GO:0006414
Synonyms: translation elongation
Parent terms: is a macromolecule biosynthetic process; part of translation
Child terms with annotated genes: cytoplasmic translational elongation (4); translational readthrough (2); trans-translation (1)
